Organism: Homo sapiens
Source: miEAA, GO Annotations indirect mature

microRNAs (31):
- hsa-miR-4764-5p
- hsa-miR-4725-5p
- hsa-miR-4507
- hsa-miR-432-3p
- hsa-miR-3940-5p
- hsa-miR-5687
- hsa-miR-192-3p
- hsa-miR-3074-5p
- hsa-miR-181a-5p
- hsa-miR-297
- hsa-miR-4501
- hsa-let-7a-5p
- hsa-miR-370-3p
- hsa-miR-3140-3p
- hsa-miR-204-5p
- hsa-miR-7152-5p
- hsa-miR-141-3p
- hsa-miR-4670-3p
- hsa-miR-6893-3p
- hsa-miR-567
- hsa-miR-514b-5p
- hsa-miR-455-3p
- hsa-miR-3171
- hsa-miR-513c-5p
- hsa-miR-302c-5p
- hsa-miR-377-5p
- hsa-miR-520e-3p
- hsa-miR-4480
- hsa-miR-216a-5p
- hsa-miR-31-5p
- hsa-miR-30d-5p

microRNA set: positive regulation of ARF protein signal transduction (GO:0032014)
